female-restricted syndromic X-linked intellectual disability 99
Drosophila melanogaster, Alliance of Genome Resources disease annotations

A syndromic X-linked intellectual disability characterized by delayed psychomotor development, mild to moderate intellectual disability, and a wide range of additional congenital anomalies that has material basis in heterozygous mutation in the USP9X gene on chromosome Xp11.4.

Identifier: DOID:0112025
Synonyms: MRXS99F; syndromic X-linked intellectual developmental disorder 99, female-restricted; syndromic X-linked mental retardation 99, female-restricted; X-linked female restricted facial dysmorphism-short stature-choanal atresia-intellectual disability
Parent terms: is a syndromic X-linked intellectual disability; is a X-linked dominant disease
Evidence codes: IEA electronic annotation

Associated genes (1):
- faf (fat facets): implicated via orthology, IEA based on USP9X (Hsa)
